Gene set: WP_ANTIVIRAL_AND_ANTI_INFLAMMATORY_EFFECTS_OF_NRF2_ON_SARS_COV_2_PATHWAY
Species: Homo sapiens
Database: MSigDB 2026.2.Hs, WikiPathways
Description: Antiviral and anti inflammatory effects of Nrf2 on SARS CoV 2 pathway
Exact source: WP5113

Members (31):
ACE2, CCL2, CHUK, CXCL8, GCLC, GCLM, GSTA2, GUCY1A1, GUCY1A2, GUCY1B1, HMOX1, IKBKB, IKBKG, IL12A, IL1B, IL6, IRF3, KEAP1, MMP1, MMP3, NFE2L2, NFKB1, NFKBIA, NOX1, NQO1,
PRKG2, RELA, RXRA, SLC7A11, TMPRSS2, TNF
